SLC39A14 (Homo sapiens): relations recorded in curated interaction databases

SLC39A14 interacts with ADAM10 (IntAct) [PMID 26686862]; ADGRE5 (BioGRID) [PMID 33961781]; ADRB2 (BioGRID) [PMID 23798571]; AGK (BioGRID) [PMID 28712724]; AGPAT3 (BioGRID) [PMID 33961781]; ANPEP (BioGRID) [PMID 34709727]; ARF6 (BioGRID) [PMID 34079125]; ARL14 (BioGRID) [PMID 35844135]; ARL4C (BioGRID) [PMID 35844135]; B3GAT1 (BioGRID) [PMID 34079125]; BCAP31 (BioGRID) [PMID 34079125]; BDKRB1 (IntAct/BioGRID) [PMID 28298427]; BET1 (IntAct/BioGRID) [PMID 29568061]; C11orf52 (BioGRID) [PMID 34079125]; CA9 (BioGRID) [PMID 28692057]; CAV1 (BioGRID) [PMID 34079125]; CD81 (IntAct/BioGRID) [PMID 30024968, 32900848]; CD9 (IntAct) [PMID 26686862]; CDC42 (BioGRID) [PMID 31871319]; CFTR (IntAct) [PMID 26618866, 36012204]; CNR2 (IntAct/BioGRID) [PMID 31616248]; COMTD1 (BioGRID) [PMID 33961781]; DIRAS3 (BioGRID) [PMID 34079125]; DPP4 (BioGRID) [PMID 34709727]; ELAVL1 (BioGRID) [PMID 19322201].
SLC39A14 interacts with ELOVL5 (BioGRID) [PMID 34079125]; ERGIC1 (BioGRID) [PMID 34079125]; EZR (BioGRID) [PMID 34079125]; FAM20C (BioGRID) [PMID 32149426]; FHIP1A (IntAct) [PMID 34882091]; GJA1 (BioGRID) [PMID 34079125]; GJD3 (BioGRID) [PMID 34079125]; HRAS (IntAct/BioGRID) [PMID 30194290]; HSD17B11 (BioGRID) [PMID 34079125]; HSD3B7 (BioGRID) [PMID 34079125]; HSPA1A (BioGRID) [PMID 32687490]; HSPA1B (BioGRID) [PMID 32687490]; HSPA7 (BioGRID) [PMID 32687490]; KCNJ2 (IntAct) [PMID 32541000]; KCNK3 (IntAct) [PMID 36012204]; KRAS (IntAct/BioGRID) [PMID 30194290, 30639242, 34079125]; LAMP1 (IntAct/BioGRID) [PMID 29568061, 34079125]; LAMP2 (BioGRID) [PMID 34079125]; LAMP3 (BioGRID) [PMID 34079125]; LAMTOR1 (BioGRID) [PMID 34079125]; LGALS9 (BioGRID) [PMID 31995728]; LMAN1 (BioGRID) [PMID 34079125]; LYN (BioGRID) [PMID 34079125]; LZTS2 (IntAct/BioGRID) [PMID 32296183]; MAP1LC3B (BioGRID) [PMID 33545068].
SLC39A14 interacts with MARCHF8 (BioGRID) [PMID 32614325]; MARCKS (BioGRID) [PMID 34079125]; MFSD4A (BioGRID) [PMID 33961781]; NRAS (IntAct/BioGRID) [PMID 30194290, 30639242]; OCLN (BioGRID) [PMID 34079125]; OPTN (BioGRID) [PMID 33545068]; P2RY2 (BioGRID) [PMID 33961781]; P2RY6 (IntAct/BioGRID) [PMID 30833792]; PARD3 (BioGRID) [PMID 34079125]; PEX3 (BioGRID) [PMID 34079125]; PKHD1 (BioGRID) [PMID 34079125]; POMK (IntAct/BioGRID) [PMID 32707033]; RAB11A (BioGRID) [PMID 34079125]; RAB2A (BioGRID) [PMID 34079125]; RAB35 (BioGRID) [PMID 34079125]; RAB3B (BioGRID) [PMID 34079125]; RAB4A (BioGRID) [PMID 34079125]; RAB5A (BioGRID) [PMID 34079125]; RAB5C (BioGRID) [PMID 34079125]; RAB9A (BioGRID) [PMID 34079125]; RAC1 (BioGRID) [PMID 31871319]; RAC2 (BioGRID) [PMID 31871319]; RAC3 (BioGRID) [PMID 31871319]; RDX (BioGRID) [PMID 34079125]; RHOA (BioGRID) [PMID 31871319].
SLC39A14 interacts with RHOB (BioGRID) [PMID 31871319, 34079125]; RHOC (BioGRID) [PMID 31871319]; RHOD (BioGRID) [PMID 31871319]; RHOF (BioGRID) [PMID 31871319]; RHOG (BioGRID) [PMID 31871319]; RHOH (BioGRID) [PMID 31871319]; RHOJ (BioGRID) [PMID 31871319]; RHOQ (BioGRID) [PMID 31871319]; RHOU (BioGRID) [PMID 31871319]; RHOV (BioGRID) [PMID 31871319]; RIGI (BioGRID) [PMID 32513696]; RND1 (BioGRID) [PMID 31871319]; RND2 (BioGRID) [PMID 31871319]; RND3 (BioGRID) [PMID 31871319]; RNF4 (BioGRID) [PMID 29180619]; RPN2 (BioGRID) [PMID 34079125]; SEC61B (BioGRID) [PMID 34079125]; SEC62 (BioGRID) [PMID 34079125]; SEPTIN3 (IntAct/BioGRID) [PMID 32296183]; SLC15A3 (IntAct/BioGRID) [PMID 30833792]; SLC15A4 (IntAct) [PMID 32433612]; SLC25A51 (BioGRID) [PMID 32877691]; SLC38A1 (IntAct) [PMID 25561175]; SPPL2B (BioGRID) [PMID 33961781]; STING1 (IntAct/BioGRID) [PMID 21903422].
SLC39A14 interacts with STX4 (BioGRID) [PMID 34079125]; STX6 (BioGRID) [PMID 34079125]; STX7 (BioGRID) [PMID 34079125]; STYK1 (IntAct/BioGRID) [PMID 35384245]; SYVN1 (BioGRID) [PMID 32614325]; TGOLN2 (IntAct/BioGRID) [PMID 29568061, 35696571]; TMEM17 (IntAct/BioGRID) [PMID 26638075]; TMEM216 (IntAct/BioGRID) [PMID 26638075]; TMPRSS11B (BioGRID) [PMID 34709727]; TMPRSS4 (BioGRID) [PMID 34709727]; TP53 (BioGRID) [PMID 32807901]; TRIM67 (BioGRID) [PMID 36215168]; TSPAN15 (IntAct) [PMID 26686862]; TSPAN5 (IntAct) [PMID 26686862]; UNC93B1 (IntAct/BioGRID) [PMID 30833792]; VAPB (BioGRID) [PMID 33961781]; ZFPL1 (BioGRID) [PMID 34079125]; ZRANB1 (BioGRID) [PMID 35944360].